ZNF780B human tf ARCHS4 coexpression
Homo sapiens, Enrichr library ARCHS4 TFs Coexp

Set type: genes whose expression correlates most with the named gene across public RNA-seq samples
Resource: http://amp.pharm.mssm.edu/archs4

Genes (299):
SLC25A16, ADGRD2, AGO3, SPATA6L, SEMA6D, MPV17L, ZKSCAN1, DYRK2, CCDC88A, TSLIG3C, RALGAPA1P1, MTO1, GPR137C, GNRHR2, REV3L, ABCA9, KLF12, DAPK2, FSIP2, SENP7, ZBTB37, SLC14A2, DDHD1, AC008565.1, RP11-586D19.1,
ARHGAP28, ASTN2, HCAR1, CICP24, ORC4, ZNF891, ZNF37BP, FBXL20, SRD5A1, SZT2, MYCBP2, SCAND2P, SYNE2, RP11-313J2.1, KIR3DX1, ZNF562, MBD5, MDM4, ZNF713, DPY19L3, PCDHA10, EFHC1, RP11-466F5.6, KCNG4, ADAMTSL3,
SMAD2, SMG1, ZNF665, ABCC9, N4BP2L2, RHBG, C2orf92, ZNF264, LRIG2, CA5A, CCDC144A, ODF2L, BLOC1S6, HERC1, TPTE2P2, ZNF674, TYW5, YIPF4, APOOL, ZBTB8B, NOPCHAP1, RP5-1000K24.2, NPFFR1, BIRC6, CA5B,
XIAP, CYP46A1, RP11-347J14.4, CDH18, CLN5, FAM241A, ACBD7, CFAP97D1, KANSL1L, SPECC1L-ADORA2A, RP11-2I17.1, GPATCH2L, MYT1L, B4GALNT2, RP11-386I23.1, ZNF26, POU3F2, CROCCP3, BAZ2B, ZNF292, ZBTB25, LRRC57, TMEM116, UNC80, MPLKIP,
ATM, XPNPEP3, ZNF483, ZNF383, ZNF774, KIAA1328, SMG1P1, CFAP92, TAS2R4, RP11-393I2.2, PPP5D1P, POMK, TRMT9B, VPS13B, ZNF726, ZNF91, OR7D2, LRP2BP, ZNF519, TNRC6B, AP005901.1, PCDHGA8, SLFN12L, MYLK3, VPS13C,
DISP2, IPO5P1, FAM228B, CFAP69, GJC1, CNKSR3, MORC4, SPIRE2, TAOK1, EHMT1, BRWD1, P2RX5-TAX1BP3, SULT1B1, SLC35E3, ZNF850, ASPA, POLR1G, PCDHA4, CCDC121, NPAP1, PLEKHF1, ZNF283, PARP15, ASB3, STYX,
NUDT16L2P, MCF2L2, PCDHB13, AMFR, ASB18, FAM221A, ZNF93, KCNV1, OPHN1, WDR73, C2CD3, C4orf36, AC073551.1, HIVEP1, OR7E94P, CCDC122, OLA1P3, DIP2C-AS1, ZNF793, GSTT4, FGD4, ZNF8, INTU, MRPS17P1, TMEM213,
METTL2B, TMEM106B, ZNF234, MGA, IRGQ, CSPG4P12, AP000769.1, HTN1, POLR2J3, RP11-308D16.2, ZNF382, ZNF14, CEACAM22P, RP11-124L9.2, UGGT2, DDX50P1, ING5, MTMR7, SOX6, FRRS1L, DCAF16, CYB5R5, ZNF347, TIGD1, NHLRC2,
GPR155, ADGRB3, NEIL3, PARP4P1, RPS6KA5, USP33, ZNF117, ZNF333, CATSPERG, CDKL5, RP11-484L7.2, ANGEL2, TCAF2, ARL17A, MACF1, WTIP, USHBP1, PIAS2, WDR17, MYEF2, ZNF320, ARID1B, MSH5, CHD9, ZNF445,
SFT2D2, ACOT11, ZNF587, ZNF829, MTRFR, ANKRD36B, SPRYD4, SYNPR, RUFY2, SUZ12P1, KLHL27, SRGAP3, AP4S1, WDPCP, RP11-646I6.3, GTF2IRD2, ZNF227, NMNAT1, ZC3H8, CTD-2245F17.3, SYT15, CCDC30, SSTR2, KPNA5, KB-1980E6.2,
AC156455.2, WHAMMP3, GEN1, CFLAR, FBXO27, FRK, ADAM32, TMEM182, PDE4C, ZNF788P, TMEM212, ZNF37A, RP11-619A10.1, RP11-355K23B.1, ZBTB20, ZNF506, RAD51D, RP11-307A17.2, CD200R1, ZDHHC21, TMEM192, ZNF101, CENPCP1, RHBDL2, CCDC125,
ZNF471, CYSLTR1, NUDT3, PGAP1, AP003068.18, SHISA9, FTO, RPAP2, MIPOL1, YPEL1, C8orf34, AC010900.2, DPY19L2P2, RP11-153M7.3, MED15P9, RIF1, SCAI, ZNF470, ZNF844, ZNF431, SBF2, HELB, CPLANE1, L2HGDH
